geniculate thalamic group
Mus musculus, Alliance of Genome Resources curated wild-type expression

Identifier: EMAPA:35376
Parent terms: part of dorsal thalamus
Child terms with annotated genes: lateral geniculate nucleus (97); medial geniculate nucleus (29)
Aspect: anatomical structure

Genes expressed here (19):
- Calb2 (calbindin 2): (TS26, RNA in situ) PMID:22371696; (TS26, immunohistochemistry) PMID:22371696
- Dmrtb1 (DMRT-like family B with proline-rich C-terminal, 1): (TS26, RNA in situ) PMID:41630050
- Dyrk1a (dual-specificity tyrosine phosphorylation regulated kinase 1a): (TS28, immunohistochemistry) PMID:9878567
- Gbx2 (gastrulation brain homeobox 2): (TS26, RNA in situ) PMID:22371696; (TS28, RNA in situ) PMID:8601031
- Gpr12 (G-protein coupled receptor 12): (TS28, RNA in situ) PMID:12574419
- Gpr26 (G protein-coupled receptor 26): (TS28, RNA in situ) PMID:17363172
- Hrk (harakiri, BCL2 interacting protein (contains only BH3 domain)): (TS27, RNA in situ) PMID:17535852
- Htr1a (5-hydroxytryptamine (serotonin) receptor 1A): (TS22, RNA in situ) PMID:16824687
- Lhx2 (LIM homeobox protein 2): (TS26, RNA in situ) PMID:22371696
- Plxna1 (plexin A1): (TS24, RNA in situ) PMID:11241833
- Rora (RAR-related orphan receptor alpha): (TS28, RNA in situ) PMID:9220474
- Sorcs2 (sortilin-related VPS10 domain containing receptor 2): (TS26, RNA in situ) PMID:24715575
- Sorl1 (sortilin-related receptor, LDLR class A repeats-containing): (TS27, RNA in situ) PMID:9510025
- Sox11 (SRY (sex determining region Y)-box 11): (TS24, RNA in situ) PMID:9632656
- Sv2a (synaptic vesicle glycoprotein 2a): (TS27, immunohistochemistry) PMID:23937191; (TS24, immunohistochemistry) PMID:23937191; 3 more
- Tenm2 (teneurin transmembrane protein 2): (TS23, RNA in situ) PMID:16919471
- Tenm3 (teneurin transmembrane protein 3): (TS23, RNA in situ) PMID:16919471
- Tenm4 (teneurin transmembrane protein 4): (TS23, RNA in situ) PMID:16919471
- Uri1 (URI1, prefoldin-like chaperone): (TS28, immunohistochemistry) PMID:9878255

Further genes annotated to more specific terms (100):
Adam11, Adcy1, Adcy2, Adcy8, Ahi1, Arx, Atp8a1, Bcat1, Cacna2d3, Cadm1, Camk1, Camk4, Cbln2, Cdh12, Cdh6, Cdkl5, Cntn5, Cntn6, Cul5, Dixdc1, Dlx1, Efna5, Elmo1, Elmo2, Epha3,
Epha4, Epha5, Epha7, Fgf13, Fgf15, Flt3, Foxp2, Fzd10, Gad1, Gata3, H2-M3, H2-Q1, H2-T22, Hapln4, Htr1b, Htr1d, Htr1f, Inpp4b, Isl1, Kirrel3, Kitl, Lhx1, Lhx5, Lhx9, Lingo1,
Lsamp, Mapk10, Mecp2, Med1, Mir325, Mirlet7d, Mllt3, Nell2, Neurog2, Nkx2-2, Nos1, Ntn4, Opn4, Otx2, Pax6, Pcdh1, Plppr1, Plxna3, Prkcd, Prmt8, Ptprz1, Rack1, Reln, Rorb, Rxfp3,
Slc17a6, Slc18a2, Slc1a2, Slc29a4, Slc6a4, Slitrk6, Sorcs3, Sox5, Srgap1, Srgap2, Srgap3, Stx12, Syt1, Tafa1, Tal1, Tenm1, Tnc, Tnk2, Tra2b, Trerf1, Tspan5, Unc5c, Unc5d, Usp25, Zfhx2
